microRNA set: 15105502
Species: Mus musculus
Database: miEAA, miRBase Pubmed precursor

microRNAs (3):
mmu-mir-196a-1, mmu-mir-196a-2, mmu-mir-196b
